Relations of Homo sapiens CUL2 in MSigDB transcription factor motif sets, through Pathway Commons

CUL2 has its expression controlled by CUX1; GATA1; HSF1; IRF1; IRF2; IRF7; MAF; MAZ; SPZ1.